microRNA set: GO0000002 mitochondrial genome maintenance
Species: Homo sapiens
Database: miEAA, miRWalk GO mature

microRNAs (21):
hsa-let-7b-5p hsa-miR-1-3p hsa-miR-122-5p hsa-miR-124-3p hsa-miR-132-3p hsa-miR-146b-5p hsa-miR-155-5p hsa-miR-15a-5p hsa-miR-16-5p hsa-miR-185-5p hsa-miR-20a-3p hsa-miR-21-5p hsa-miR-23b-3p hsa-miR-26b-5p hsa-miR-29c-3p hsa-miR-30a-3p hsa-miR-331-3p hsa-miR-335-5p hsa-miR-519d-3p hsa-miR-92a-3p hsa-miR-92b-3p
